Organism: Homo sapiens
Source: Harmonizome dataset GWASdb SNP-Phenotype Associations
Set type: phenotype
Association: gene-phenotype associations by manual GWAS curation
Measurement: genetic association by data aggregation from genome-wide association and other genetic association studies

Genes (1292):
MYRF, APOC1, CAMTA1, ALOX5AP, UBL3, ENOX1, FADS1, SGCZ, RNF13, ABCA13, CDH8, LRPPRC, RAMP3, ADAMTS8, OTOF, CIMIP2C, CLPTM1, PSPH, DAZAP1, SLC9C2, CDK1, PRKCH, CSMD1, SLC8A1, NOS1AP,
TAFA1, SPARC, NALF1, NLRP3, NALCN, SYK, MACROD2, PRKN, GRIK2, OBP2A, SLC39A8, OXR1, ELP4, HYCC1, PTPRM, RCAN3, PIAS4, GABBR2, CRBN, SPATA13, COX7B2, HHLA2, LRBA, WWOX, SLIT2,
CLSTN2, DPYSL3, NPAS3, NAV2, TMEM132D, LRRC4C, NEGR1, IMMP2L, STK32B, CNTNAP2, LOC643542, EPHB1, DEPDC5, GFRA1, TAFA5, PTPRO, CERS6, SLC30A8, SPOCK1, RYR3, TOMM40, SEMA6D, DPYD, RASGRF2, CACNA1D,
CSE1L, FCHO1, CTNNBL1, CORO2B, C22orf39, CADPS, MGMT, DRC8, FADS2, ZNF681, STAB2, DTNB, CTNND2, PTPN22, PKNOX1, UFD1, ATL1, MICAL2, ESRRG, ANXA10, PKHD1, ZFP28, ANXA1, KIAA1217, NDST4,
HDAC9, RNF182, DEGS2, NRIP1, LDLRAD4, SEC14L1, UST, MALRD1, COL4A2, MAP4K5, MTHFD1, DGKH, GORASP2, UNC13C, KCNB2, USP13, ELOVL2, TMEM181, ATP8B1, LOC285692, QTMAN, PLXNA2, ZFYVE28, GAREM1, SETBP1,
GABRB3, FLJ45872, GRIN2B, EHHADH, PLCB1, HIKESHI, TBC1D30, SLC27A6, CUBN, HRH4, THSD4, CYP2B6, XPOT, RAB3IL1, IL5RA, HCG27, ATPSCKMT, SVIL, STAU2, SMOC2, CDH13, LOC100287944, SLC6A6, PPP2R2B, FSHR,
LINC00336, GLRA3, ARHGAP18, ZBTB7C, AR, RAPGEF1, KIF26B, ACOT13, CHODL, MOBP, TTC21B, AFAP1L2, FAM177B, SLC24A2, TENM4, WWC1, IDS, CPXM2, TTC39C, ST6GALNAC3, TP53INP1, PHF21A, DOCK8, STATH, TENM2,
ADAMTSL1, MAP1S, FAM135B, CPVL, MCM8, FLT1, CNTNAP5, NCALD, PLCXD2, PPM1E, FAM167A-AS1, SHISA9, FARSB, UBIAD1, HTATIP2, MAP7, MICAL3, CNTN5, FBXO40, TARBP1, TSHZ3, BICDL1, VPS41, FAM131C, NCAPD3,
TRIM31, SYNGAP1, POC5, RORA, OPA3, CCDC167, NCOR2, CAPN5, ZFHX3, PRR11, ZBTB16, FUNDC2, PXYLP1, KLHL1, GRIK4, GTF2E2, FARP1, GLIS3, CTNNA3, GRID2, ARHGAP19-SLIT1, ANKRD44, DLGAP1, ACSS1, BACH2,
P2RY6, TIPE3, PPARG, ATXN10, RSPO3, LMO7, DPP10, ANK3, XPO6, COL6A5, WSB2, NIN, WASF1, CCSER1, ARID1B, WDR11, THRB, SCN1A, CRPPA, ZACN, DOCK1, PTPRD, NFIB, SORBS2, ANKDD1B,
GRIP1, CORO2A, ADRA1A, PTPRJ, ANKS1B, AKAP13, ST3GAL1, SRP68, CACNA2D4, RASSF2, ATXN7L1, ZNF138, GRIN2A, GPR158, FCGRT, PIEZO2, BMP1, KCNA2, OTOP3, LOC728755, USP48, CCDC6, SNTG1, NRXN1, SH3PXD2A,
WASHC5, GRM7, SEC23IP, TTC7A, CATSPERE, SPART, SKI, QSOX1, PRUNE2, KLHL32, BAALC, TIMD4, MECOM, NLGN1, DOK6, SLC14A2, BCR, SAV1, CCDC184, PNPLA7, CHRNA7, CDH20, NPY5R, AKAP6, LDAF1,
CA12, TNIK, TUBA8, KCNK1, POLDIP3, CADM2, IST1, DENND1A, C6orf89, ITGB6, PDE6H, PPFIBP2, AGAP1, PTPRT, GPM6A, ZMYM2, SLC5A11, FERMT2, NDRG1, NKAIN3, DOCK10, EIF2D, ADGRL3, RBFOX1, UPP2,
NTN4, ERP44, GPC6, SLCO1A2, SDK1, TPD52L1, ADAMTS14, TTC39B, OPCML, CACTIN, RBPMS, PDE3A, IL1R1, MEGF11, FZD2, PLEKHA5, AXIN1, ANO3, ZMAT5, GALNT10, TBC1D8, JARID2, STPG4, TBC1D2, ARHGEF28,
LY86-AS1, HMGCLL1, SORL1, VSIG10, DENND2A, CREB5, PARP11, ANKS1A, ATP2C2, MRPL19, MED13L, ADCY2, NUAK1, PID1, CLDN12, PLAA, LOXL2, NUDT7, EPB41L3, CNTN6, PLCG2, SLC13A3, ZNF652, THADA, PLEKHA1,
ANK1, RNF150, LMNTD1, TOR1AIP1, RELN, PCM1, GAS7, THSD7B, HMCN2, ADARB2, NRXN3, PDXDC1, TRMT6, ZNF626, AKAP7, CP, NFASC, TSBP1, SLC7A11, VAPB, ADAMTS3, ANO4, CNBD1, GFRA2, RBFOX3,
ANK2, FHIT, CREBBP, PSD3, CDR2L, SLC30A9, DELEC1, DOCK2, SDC2, CLYBL, MAPK10, POLR2E, NRG3, CACNA1I, FIG4, FLJ32955, FYB1, COL19A1, CNIH3, PLXDC2, LGALSL, CDC40, WDFY4, AK5, COL2A1,
JAK3, CEP350, CASP7, AMPH, RPH3AL, GCFC2, LUZP2, FTSJ3, C1orf21, MGAT4C, KCNH1, DNAJC6, TMEM186, TMEM117, ZMAT4, NPAS2, PCDH9, FGD4, STOM, PAK1, HTR2A, CFAP61, GATB, COL9A1, PPY,
KIAA0825, SPATA16, RET, LINC00473, TIAM1, PEMT, ALOX15B, NRP1, NWD2, USP10, BASP1-AS1, DMD, RASAL2, EPS8L3, SBF2, PDE1C, RNF175, WLS, CABP7, N4BP2, DIRC3, PALLD, PAK5, ZNF256, MBOAT1,
SVEP1, AP1G1, ARMH3, ACSF2, ZKSCAN1, TMTC1, AKAP12, CCDC60, NETO1, NEDD4L, MRO, DDX4, ERG, TRAK1, PLCB4, SLC7A7, HECW1, ART3, CRMP1, ST3GAL3, LAMA2, STEAP3, TOR1AIP2, TSHZ2, PCCA,
LOC339166, LRRC27, MMP16, WWC3, MYO16, TRIM23, OR51B2, CPA6, APP, SORCS1, ANKRD35, CACNA1E, CCDC88B, ERN2, NTM, EYA2, CELF4, CAPN13, LCP1, RIMS1, HPCAL1, SLIT3, COL6A6, ABCB11, BPIFB1,
AP4E1, CCDC62, NCKAP5, TIMP3, DNMT1, SYN3, CENPF, PCSK6, DPEP3, DNAI3, FER1L6, EPHB2, MCCC1, RABEP1, CBFA2T3, PSMF1, PPP1R7, PRAMENP, SLC22A1, DLG2, CYB5R3, PRKACB, NOX4, ANKRD26P3, PDE6C,
TAS1R1, GDNF, ASTN2, NMRK1, EBF3, CNTN4, PLCH1, PRP4K, SULF2, LRP1B, PDSS2, ZNF827, FXYD2, RYR2, PRICKLE2, LOC100505718, SNAP25, CRTAC1, GRM5, GRID1, DAB1, STARD9, FGF12, SGCD, TRIM2,
UBE2F, EIF4B, GRID2IP, RAD51B, ZNF821, OVCH1, RASAL1, SLC35F3, WDR76, TMX3, MYO10, ZDHHC9, GUCY1A2, ADCK1, SLC16A7, RSRC1, HEATR4, AGBL1, IGF2R, PLA2R1, DDAH1, LIMD1, PKD1L2, SYTL4, CDK5RAP2,
CFAP58, HNRNPUL2-BSCL2, SACS, CFAP77, HNF4A, TM4SF18, CRACR2A, SEL1L3, LARGE1, KCNQ3, PTCH1, ITPKB, TMEM131, RFC5, ERC2, HEPH, ODAD2, CFAP46, MAST4, MYO1E, OSTF1, ACSS3, LINC00229, SHB, RPS6KA5,
PRKCE, CDC42BPB, IGSF22, DCDC1, ZAR1, LY75-CD302, SMTNL2, AKAP10, DNM3, PIK3C2B, RAP1GAP, LDAH, VPS50, FAM110B, BNIPL, ZNF691, PCSK2, NTF3, ADGRE1, CPNE4, LRMDA, IDI1, SMG7, TDRP, ZAN,
SLC44A2, SUMF1, FMN1, CHN2, SIGLEC6, HEPACAM, LOC440981, LGR6, NKAIN2, PRDM16, CYTH4, DLC1, ARHGAP10, GNA14, CARD19, BCL2L14, KLKB1, TRPM8, LARS2, BMPR1B, CCDC81, BMPER, ZNF423, TRIM44, RERG,
GADL1, COMMD1, COX6C, HCN1, MYOF, DDX60L, CACNA2D1, CYP2C18, MB21D2, VEZT, F5, SASS6, CEMIP, CACNA1C, RARRES1, SLC35H1, ELMO2, GRIA1, PCNX1, CNMD, RASA3, ANGPT1, SRSF11, GUSBP11, RNF216,
ZNF385D, PDGFRL, EFL1, PDZD2, SPINK5, RGS6, CMTR1, CCDC191, ETV6, SFXN4, BORCS8, TMPRSS15, ARHGAP44, RNF220, KBTBD12, OPN5, KATNAL1, JADE2, PHACTR2, SSH2, TTC9C, ST8SIA6, LGI1, ADCY9, ZNF117,
STC1, SSH1, SLC25A48, CSMD2, CNTNAP4, RPTOR, MERTK, ALK, CD247, EDA, DOCK7, KHDRBS2, C6, GABPB2, LMF1, CASZ1, FRMD4A, ZCWPW1, MGST2, LEPR, SPAG16, PHLPP2, COL25A1, TRPC6, TIAL1,
MAML2, ARHGAP29, GRM8, ITPR2, PALM2AKAP2, LINGO2, DPH1, KLB, ROBO4, LIAS, RPL9, CACNA1B, LOC100505902, PHACTR1, ZNF395, NOM1, GLCCI1, DDX18, PAX8, CMTM8, ADAMTS16, PSORS1C1, ZDHHC3, ZNF467, RELL1,
LY75, OSBPL1A, SGSM3, ADARB1, ALOXE3, HAR1B, MZT1, PCIF1, ADGRB3, PDE7A, MCTP1, CDH23, EML6, SLC10A7, HUNK, HIVEP2, SYNGR1, CTIF, SCAMP4, GPCPD1, ZNF618, PAH, PRKCI, CTNNA2, ABCG1,
TCF7L2, MGST1, STXBP4, NCOA2, UHRF2, FOXF1, FUT9, INPP5F, PHF14, SCRN3, ADGRD1, TP63, TRPV5, BRI3BP, ANO6, PLSCR4, PPP3CA, LOC100507065, TMEM74B, ITIH5, DOCK4, LRRC18, S100Z, TMEM132B, ABCC9,
SCN10A, FSTL4, SLC26A7, AFAP1, COL13A1, ADAM32, CLUL1, EXO5, B4GALT1, PARD3B, SNTG2, EVA1C, CDCP2, INO80C, HSPA1B, MTHFS, AMZ2, CD9, ZMIZ1, LTBP1, IGSF11, DEMA1, SRGAP3, ADCY1, SPRR1A,
QTRT1, EPHA7, POLR3B, ZNF583, RARB, CHL1, LOC728730, GALNT16, FRMPD4, SPMIP6, LNP1, CA10, PSMC5, SNX18, BCAR1, FSIP1, GSAP, SP140, ARHGAP15, SLC8A2, RPA3, HECW2, ATAD3A, TFPI, GNB1,
DOK5, FAF2, ERAP1, PPP4R2, LOC440704, NTRK3, CABLES1, KCNK9, BMAL2, ZNF638, TMEM132C, PLGRKT, PODXL, RGS5, FOXN3, SHANK2, XRCC5, CACNB2, PARVA, ROR1, CDC42EP4, CD59, EXTL1, PPTC7, HS6ST3,
IFRD1, HPSE2, TMEM121B, GLIS1, LOC100288866, TTL, ARHGDIB, NOS1, ERBB4, C16orf78, EEA1, ZHX2, SLC41A2, AGO2, KY, SCN11A, TDRD3, KSR2, DCLK1, ADGB, LOC401320, ABLIM1, TLK1, FGF13, DENND10,
MYBPHL, EIF3A, EXOC7, MSI2, LOC644838, SLC44A3, ATL2, PVT1, ATMIN, CCDC68, GABRR1, PRKG1, GALNT18, NR1I2, PREPL, KANK4, AUTS2, AGPAT4, SUPT3H, PTPRG, MEIOB, RREB1, ZNF622, C6orf62, ASPA,
ICMT, GRIA2, ABCC10, EPAS1, CD163, ARMH4, C11orf91, TENM1, CDKAL1, TRPC3, SLCO1B3, PDZRN4, ZFAT, FBLN1, TMEM87B, LINC00578, SLC24A3, ELMO1, IL2RB, PDE4B, PADI3, ZBTB44, ATP12A, LRTM3, PDLIM5,
CEP112, CORO1C, SORBS1, LOC283299, PPP2R1A, FOXR1, RALYL, ZFAND6, AGBL4, DOCK5, COL26A1, ZCCHC24, ARSJ, TSPAN13, OR51B5, UBQLN1, NMNAT1, LIPK, MET, SYNE1, MMEL1, PXDNL, IGF2BP3, LAMC3, ZNRF1,
C2orf76, ASCC2, PLXNA4, LOC100128905, LINS1, ST3GAL6, SAMD3, ADGRF5, DNAAF9, TMEM150C, TMTC4, ZSWIM4, LCLAT1, PKD1L3, EXOC4, IRAK2, GABARAPL1, ZNF667, MDM4, EMSY, XKR4, AP2A1, GRM1, IFT56, EVC,
EPB41L4B, ZNF536, RNLS, LRRC63, STARD13, PARD3, MYO5B, ETFA, GPR156, PMM2, ADORA3, SLC6A1, ZNF365, ITGA11, PER2, TAP2, PDE11A, TTC17, DSCAM, FCHSD2, APCDD1L, SPTLC3, SEZ6L, GRIP2, REEP1,
PLEKHA8P1, KRT15, IFT140, EBF1, NBEA, FRAS1, TRHR, CAMKK1, LRRC20, LRRN1, PACRG, ADAM12, SAMD4A, ADCY5, SLC7A1, C19orf18, SIPA1L2, LINC01551, USP6NL, GDPD4, ANKRD53, ITGB1, MAML3, SORCS2, LOC100506688,
LHFPL2, TLL2, RARS1, GOLM2, SLCO2A1, IRAG2, DAPK1, TGFA, VANGL1, ARHGAP24, FBXO33, MBOAT7, PAG1, PLA2G4A, WDR70, SUN1, DLG3, SLCO5A1, TRPM6, TFDP2, CASC15, KCNH7, KCNH8, LOC100505474, CELSR1,
GABRG3, DNAH6, DNAH5, SIAE, SLC25A21, NUMB, RDH16, R3HDM1, IGFN1, GALNT17, MAP3K4, ABRACL, ABCC1, DNAH11, ZNF804B, SLC22A4, FNDC3B, LGALS2, PCGF3, RPS6KA2, BUB1B, FMN2, RFTN1, ARHGEF15, MIR155HG,
NUDT2, ATP8A2, NF2, PDLIM1, ADAMTS15, LOC729950, PLEKHG4B, SOX5, ABCC6, RIT2, MYT1L, MBNL2, ZNF850, CRYZ, NEO1, SLC22A15, GABRB2, WDR35, GIGYF1, DMTF1, MTMR3, S1PR1, TFEC, MIP, ARHGEF38,
TOX, MTSS1, PPP1CC, ITPR1, RAI14, TOX2, CARMIL1, SYT16, TBC1D1, LEKR1, F8, TSPAN9, GOLM1, NEBL, ADD1, PARVB, OPRM1, STAT1, SLC8B1, FHIP1A, DOLPP1, CCNF, SLIT1, ABCA17P, SCN2B,
TRRAP, RYK, PTCHD4, CRTAP, C10orf88, UNC5C, ADAM17, LOC63930, DYNC1I1, EXD3, SLC25A31, GPC5, PPAN, DCC, CKMT2, SDCCAG8, AFF2, UBAC2, FCRL2, HACE1, RNASEH2B, HERC6, CHIT1, ZNF599, GRIN3A,
PCDH15, IL1A, MROH7, KCNN3, MUC13, SSR1, FHIP1B, SPANXN3, KLHL3, TTLL12, MR1, RFX4, ASAP2, GULP1, HS3ST1, DTWD2, KCNC2, SIPA1L3, PTPN3, KANK1, PRR5L, F13A1, CDIN1, PDE10A, INPP5A,
NTNG1, PRH1-PRR4, DBT, ALDH1A2, TPH2, MAST2, ARID5B, KDM5B, SLC39A12, MMP24, SHH, MOGAT2, SLCO1B1, GSG1, MTHFD1L, VRK1, CCT3, DUSP16, NRAP, ZBTB49, HORMAD1, TM4SF4, DHDH, COLEC12, ARHGEF3,
KIRREL3, ROCK1P1, LOC284294, BIK, RUNX2, RUNX1, SLC9A9, HNRNPKP3, ASIC2, LAMA1, SYNPR, SLC1A3, KCNQ1, AVPR1B, YPEL5, YPEL1, PRPSAP1, MREG, WDR27, FBN3, DCDC2, SYT7, TSPAN11, VAV3, SAP30BP,
MTG2, SMG5, RHOBTB3, VGLL4, GPD1L, ENTPD4, MLLT10, ZC3H12C, SCN7A, GRIA4, GABRE, GABRG1, GRIK3, DNAJC13, SHROOM2, SCN8A, SCNN1A

Set: abnormality of higher mental function
Cognitive, psychiatric or memory anomaly. (Human Phenotype Ontology, HP_0011446)
Link: http://jjwanglab.org/gwasdb/gwasdb2/gwasdb2/go_trait/HP:0011446
